Disease: transcobalamin II deficiency
Species: Homo sapiens
Database: Alliance of Genome Resources disease annotations
Description: A vitamin B12 deficiency that is characterized by a lack of vitamin B12 intestinal absorption resulting from a deficiency in the B12 transport protein TCII.
Identifier: DOID:0050818
Synonyms: TC II deficiency; TCN2 deficiency
Parent terms: is a vitamin B12 deficiency
Evidence codes: IAGP association of genotype and phenotype

Associated genes (1):
- TCN2 (transcobalamin 2): implicated, IAGP
